Set: decreased circulating alanine transaminase level
Species: Mus musculus (genes given as human orthologs)
Database: Harmonizome dataset MPO Gene-Phenotype Associations
Description: decreased concentration in the blood of the enzyme which transfers amino groups from l-alanine to 2 ketoglutarate, or the reverse (from l-glutamate to pyruvate); serum concentration is increased in viral hepatitis and myocardial infarction (Mammalian Phenotype Ontology, MP_0002942)
Link: http://www.informatics.jax.org/searches/Phat.cgi?id=MP:0002942
Set type: phenotype
Association: gene-phenotype associations from phenotyping studies of knockout mice
Measurement: association by various assays depending on phenotype

Genes (27):
- SLC25A21 (solute carrier family 25 member 21)
- PDE10A (phosphodiesterase 10A)
- G0S2 (G0/G1 switch 2)
- TRIM27 (tripartite motif containing 27)
- SLC16A1 (solute carrier family 16 member 1)
- TLR4 (toll like receptor 4)
- NOS2 (nitric oxide synthase 2)
- C3 (complement C3)
- DLG4 (discs large MAGUK scaffold protein 4)
- FASLG (Fas ligand)
- PEX3 (peroxisomal biogenesis factor 3)
- DBN1 (drebrin 1)
- FOXN1 (forkhead box N1)
- MYD88 (MYD88 innate immune signal transduction adaptor)
- SIK3 (SIK family kinase 3)
- PRF1 (perforin 1)
- TBC1D10A (TBC1 domain family member 10A)
- LRIG1 (leucine rich repeats and immunoglobulin like domains 1)
- LTBP1 (latent transforming growth factor beta binding protein 1)
- TNFRSF1A (TNF receptor superfamily member 1A)
- FCMR (Fc mu receptor)
- LDHA (lactate dehydrogenase A)
- TLR2 (toll like receptor 2)
- NR2C2 (nuclear receptor subfamily 2 group C member 2)
- SLC1A7 (solute carrier family 1 member 7)
- CHD7 (chromodomain helicase DNA binding protein 7)
- ASL (argininosuccinate lyase)
